Organism: Homo sapiens
Source: Orphanet rare diseases and associated genes

Associated genes (1):
- CLP1 (cleavage factor polyribonucleotide kinase subunit 1): disease-causing germline mutation(s) (loss of function), PMID:24766809 PMID:24766810

Disease: Pontocerebellar hypoplasia type 10
A rare, genetic, pontocerebellar hypoplasia subtype characterized by severe psychomotor developmental delay, progressive microcephaly, progressive spasticity, seizures, and brain abnormalities consisting of mild atrophy of the cerebellum, pons and corpus callosum and cortical atrophy with delayed myelination. Patients may present dysmorphic facial features (high arched eyebrows, prominent eyes, long palpebral fissures and eyelashes, broad nasal root, and hypoplastic alae nasi) and an axonal sensorimotor neuropathy.
Identifier: ORPHA:411493
Parent terms: is a Pontocerebellar hypoplasia; is a Multiple congenital anomalies/dysmorphic syndrome-intellectual disability; is a Genetic multiple congenital anomalies/dysmorphic syndrome-intellectual disability
